GO term: bis(5'-adenosyl)-triphosphatase activity
Species: Aspergillus nidulans FGSC A4
Database: Gene Ontology annotations
Description: Catalysis of the reaction: P(1),P(3)-bis(5'-adenosyl) triphosphate + H2O = ADP + AMP + 2 H+.
Identifier: GO:0047710
Parent terms: is a pyrophosphatase activity
Aspect: molecular function
Evidence codes: IEA electronic annotation

Genes annotated directly (1):
- ANIA_06189 (bis(5'-adenosyl)-triphosphatase): enables, IEA
